# one-carbon metabolic process

Organism: Schizosaccharomyces pombe
Source: Gene Ontology annotations
Aspect: biological process
Evidence codes: IC inferred by curator; IDA direct assay; ISS sequence or structural similarity

The chemical reactions and pathways involving the transfer of one-carbon units in various oxidation states.

Genes annotated directly (3):
- met7 (folylpolyglutamate synthase Met7): involved in, ISS
- nce103 (carbonate dehydratase): involved in, IC
- thf1 (C1-5,6,7,8-tetrahydrofolate (THF) synthase, trifunctional enzyme Thf1): involved in, IDA PMID:8226914

Further genes annotated to more specific terms (7):
- fau1 (5-formyltetrahydrofolate cyclo-ligase)
- mtd1 (methylenetetrahydrofolate reductase)
- ade9 (trifunctional formate-tetrahydrofolate ligase/methenyltetrahydrofolate cyclohydrolase/methylenetetrahydrofolate dehydrogenase)
- met11 (methylenetetrahydrofolate reductase Met11)
- shm2 (serine hydroxymethyltransferase Shm2)
- shm1 (serine hydroxymethyltransferase)
- met9 (methylenetetrahydrofolate reductase Met9)

Identifier: GO:0006730
Synonyms: one carbon metabolic process; one carbon metabolism; one-carbon metabolism; one-carbon transfer metabolic process; one-carbon transfer metabolism
Parent terms: is a small molecule metabolic process
Child terms with annotated genes: tetrahydrofolate interconversion (8)
